Organism: Homo sapiens
Source: miEAA, NPInter mature

microRNAs (26):
hsa-miR-142-3p, hsa-miR-148a-3p, hsa-miR-154-3p, hsa-miR-219a-1-3p, hsa-miR-299-3p, hsa-miR-3148, hsa-miR-3164, hsa-miR-382-3p, hsa-miR-4255, hsa-miR-4291, hsa-miR-501-3p, hsa-miR-520g-3p, hsa-miR-520h, hsa-miR-548a-5p, hsa-miR-548b-3p, hsa-miR-548c-3p, hsa-miR-548d-3p, hsa-miR-548h-5p, hsa-miR-548i, hsa-miR-548j-5p, hsa-miR-548w, hsa-miR-559, hsa-miR-561-3p, hsa-miR-629-3p, hsa-miR-653-5p,
hsa-miR-922

microRNA set: ZCCHC7
